MP_ABNORMAL_INTESTINE_PHYSIOLOGY
Mus musculus, MSigDB 2026.2.Mm, Mammalian Phenotype Ontology

any functional anomaly of the digestive tube passing from the stomach to the anus

Exact source: MP:0010155

Members (298):
Pls1, Ten1, Gnai2, Dnajc3, Mmp9, Smcr8, Slc24a3, Il23a, Bmal1, Tigar, Aida, Gpr15lg, Ighg2c, Ltbp4, Il6st, Fam3d, Camk2g, Tlr5, Bpi, Atg16l1, Reg3g, Il2, Slc4a4, Trim31, Nfe2l2,
Abcb4, Il19, Rag2, Adamdec1, Smad3, Rnf186, Retnla, Clcnka, Pik3cd, Fermt1, Yap1, Scgn, Gfus, Muc4, Slc5a2, Cyld, Muc13, Adam17, Wipf1, Il10rb, Prkcd, Il22ra2, Gm16685, Vipr1, Bcl2l14,
Entpd7, Ereg, Ap1m2, Yipf6, Prkdc, Tnfaip3, Il23r, Slc44a4, Lypd8, Arhgap17, Vsig4, Abcb1a, Tnfaip8, Was, Pip4k2c, Rasgrp4, Mir139, Glp2r, Agr2, Sav1, Map3k8, F2r, Efs, Ace2, Il25,
Tnf, Sirt6, Retnlb, Tlr2, Il10, Myo1d, Lgr5, Hoxa11os, Nek8, Ptgs2, Ebi3, St6galnac1, Mep1a, Nlrp6, Olfm4, Crlf2, Ahr, Ccr2, Habp4, Cuedc2, Arv1, Smtn, Ccl2, Spink7, Atp5if1,
Cldn15, Slc5a1, Guca2a, Misp, Tslp, Lpo, Trp53inp1, Adamts18, Nlrp3, Pglyrp2, Mbtps1, Pigr, Enpp3, Ern2, Lrba, Tktl1, Zfp148, Trim58, Fpr2, Ccl28, Nod2, Tff3, Spdef, Oca2, Entpd8,
Hprt1, Itgb4, Klf5, Pycard, Relb, Lgr4, Gatm, Lig4, Tgfb1, Nedd4l, Tcf7l2, Cdh17, Dcc, Tvp23b, Zic2, Tgfb3, Nos3, Icam1, Clmp, Hgfac, Trp53, Nfkbid, Ffar2, Wwtr1, Ncapd2,
Mir511, Tmem258, Inava, Col3a1, Tnfrsf14, Trpv5, Fads1, Arl4d, Prap1, Ptprk, Plet1, Inpp5d, Il17re, Mad2l2, Cbfa2t2, Clock, Myd88, Ier3, Itgb7, Pglyrp1, Foxp3, Il6, Mst1, Runx3, Ednrb,
Slc15a4, Slc34a2, Rc3h1, Il2ra, Tg, Lgals2, Rnase4, Insr, Dmbt1, Mmp7, Ttll3, Mex3a, Ccr5, Scnn1g, Il17b, Lgals3, Il36g, Pip, Il10ra, Cyba, Kcne3, Apc, Vdr, Raph1, Nfil3,
Cdhr5, Il4, Cd209b, Il13, Npr2, Anxa1, Plg, Nos2, Abcg2, Cftr, Gcnt3, Btnl2, Man2c1, Pglyrp4, Rnf20, Il18, Tnip1, Abcc4, Muc2, Nr5a2, Myc, Dennd5b, Tnfaip8l2, Socs1, Epcam,
Ffar3, Ndst4, Il17f, Fndc4, Tlr4, Apoa4, Gpr35, Gimap5, Nlrp12, Il17a, Nfkb1, Zranb1, Il1rl2, Il22, Cebpe, Mir155, Mir10b, Akr1b8, Slc12a2, AW112010, Stx2, Btbd8, Wdr41, Esr2, Fhip2b,
Dsg2, Tpsg1, Sigirr, Pglyrp3, Dnajc27, Gpr15, Ticam1, Il2rg, Terc, Rorc, Fem1a, Rigi, B3gnt6, Ctnnb1, Elp1, Slc6a19, Rbks, Jak3, Slc6a4, Mir497, Tnfaip8l1, Tlr9, Thra, Tert, Rasa1,
Sting1, Nrip1, Tmpo, Ccl3, Ptgs1, Tgfb2, Btk, Plvap, Il33, Il17rb, Slc9a8, Ltb, Gpa33, Aqp3, Actg2, Slc26a4, Rag1, Slc22a4, Lepr, Ct55, Tbx21, Cdh1, Ccr1
